peroxidase inhibitor activity (GO:0036479)
Homo sapiens, miEAA, GO Annotations indirect mature

microRNAs (4):
hsa-miR-582-5p, hsa-miR-335-5p, hsa-miR-582-3p, hsa-miR-205-5p
